# EVANS BLUE

Organism: Homo sapiens
Source: Probes & Drugs

Targets (14):
- HSPE1 (heat shock protein family E (Hsp10) member 1): biochemical pActivity 6.77
- HDAC6 (histone deacetylase 6): biochemical pActivity 5.71
- SLC17A8 (solute carrier family 17 member 8): biochemical pActivity 7.4
- MEN1 (menin 1): biochemical pActivity 5.4
- ENPP2 (ectonucleotide pyrophosphatase/phosphodiesterase 2): cellular pActivity 6.06
- PTP1: biochemical pActivity 5.92
- REP: biochemical pActivity 6.7
- GROL: biochemical pActivity 7.24
- KMT2A (lysine methyltransferase 2A): biochemical pActivity 5.4
- TST (thiosulfate sulfurtransferase): biochemical pActivity 5.06
- ALB (albumin): modulator; biochemical pActivity 5.6
- GROS: biochemical pActivity 7.24
- HSPD1 (heat shock protein family D (Hsp60) member 1): biochemical pActivity 6.77
- PTPN1 (protein tyrosine phosphatase non-receptor type 1): biochemical pActivity 5.89
